Cell type: Plasmacytoid dentritic cells, Cerebrospinal fluid
Species: Homo sapiens
Database: singleCellBase
Papers: Integrated single cell analysis of blood and cerebrospinal fluid leukocytes in multiple sclerosis
Tissue: Cerebrospinal fluid

Markers, PMID 31937773 (2):
- TCF4 (transcription factor 4)
- TNFRSF21 (TNF receptor superfamily member 21)
